MP_ABNORMAL_VERTEBRAL_ARTERY_TOPOLOGY
Mus musculus, MSigDB 2026.2.Mm, Mammalian Phenotype Ontology

abnormal position of the first branch of the left and right subclavian arteries that merge to form the single midline basilar artery; branches of the vertebral arteries supply the musculature of the neck

Exact source: MP:0014001

Members (33):
- 4933434E20Rik
- Cmip (c-Maf inducing protein)
- Zmynd11 (zinc finger, MYND domain containing 11)
- Rala (Ras like proto-oncogene A)
- Traf6 (TNF receptor-associated factor 6)
- Pdzk1 (PDZ domain containing 1)
- Cog6 (component of oligomeric golgi complex 6)
- 1700067K01Rik (RIKEN cDNA 1700067K01 gene)
- Polb (polymerase (DNA directed), beta)
- Brd2 (bromodomain containing 2)
- Pierce1 (piercer of microtubule wall 1)
- Capza2 (capping actin protein of muscle Z-line subunit alpha 2)
- Adcy9 (adenylate cyclase 9)
- Coro1c (coronin, actin binding protein 1C)
- Col4a2 (collagen, type IV, alpha 2)
- Setd5 (SET domain containing 5)
- Cert1 (ceramide transporter 1)
- Nsun2 (NOL1/NOP2/Sun domain family member 2)
- Tent5c (terminal nucleotidyltransferase 5C)
- Trim45 (tripartite motif-containing 45)
- Npat (nuclear protein in the AT region)
- Pth1r (parathyroid hormone 1 receptor)
- Slc5a7 (solute carrier family 5 (choline transporter), member 7)
- Cfap53 (cilia and flagella associated protein 53)
- Mybphl (myosin binding protein H-like)
- Gas2l2 (growth arrest-specific 2 like 2)
- Chst11 (carbohydrate sulfotransferase 11)
- Cbx6 (chromobox 6)
- Xpnpep1 (X-prolyl aminopeptidase (aminopeptidase P) 1, soluble)
- Crim1 (cysteine rich transmembrane BMP regulator 1)
- Tcf7l2 (transcription factor 7 like 2, T cell specific, HMG box)
- Chtop (chromatin target of PRMT1)
- B9d2 (B9 protein domain 2)
